Set: RKO
Species: Homo sapiens
Database: Enrichr library DepMap WG CRISPR Screens Broad CellLines 2019
Set type: genes whose CRISPR knockout reduces the fitness of a cancer cell line
Resource: https://depmap.org/

Genes (431):
ABCB10, ABCG1, ABT1, ACACA, ACAD9, ACOT12, ACSL3, ACTG1, ADAMTS7, ADSS2, AHCYL1, ALAD, ALAS1, ALDOC, AMD1, AMFR, ANKRD11, ARHGAP11B, ARHGEF7, ARID1B, ARID2, ASH2L, ASPM, ATM, ATP1B3,
ATP2B1, ATP5F1A, ATP5MG, ATP5PB, ATP5PF, ATP5PO, ATP6V0D1, ATP6V0E1, ATPAF2, ATRN, BICDL2, BRAF, BTAF1, C19orf25, C19orf67, C8orf33, CA5A, CAD, CAMLG, CARS2, CCDC102A, CCDC137, CCP110, CDK10, CDK12,
CEACAM6, CEP152, CEP295, CEP97, CHD1, CHKA, CHP1, CIZ1, CLPB, CLPS, CLPX, CLUH, CMAS, COA3, COA5, COA6, COG7, COQ3, COQ5, COQ7, COX10, COX11, COX18, COX19, COX20,
COX4I1, COX6A1, COXFA4, CREBBP, CS, CSDE1, CTXN1, CWC25, CYB5B, CYB5R4, CYFIP1, DARS2, DAZAP1, DCPS, DDI2, DDN, DDX28, DDX39B, DHX29, DLAT, DLD, DLST, DMAC1, DNAJA1, DNAJC13,
DNAJC19, DNM1, DPH2, DPH5, DPPA2, DPY30, DROSHA, EAF1, EAPP, EFR3A, EIF3J, ELP4, ESPN, FABP5, FAM120A2P, FANCF, FASN, FDX1, FECH, FH, FIBP, FLII, FOSL1, FOXRED1, FSAF1,
GADD45GIP1, GATB, GATC, GCSH, GFM2, GFPT1, GGT1, GLS, GNPNAT1, GOLGA6L10, GON4L, GPR61, GPRIN2, GTF2H2, GTF3C3, GTPBP10, GTPBP3, GTPBP8, H1-4, H2AC14, H2AC18, H2BC10, H2BC18, H4C12, HAO2,
HAX1, HDAC1, HEATR3, HERC2, HEXIM1, HIGD2A, HMBS, HNRNPCL1, HNRNPUL2, HSD17B4, HTRA2, HYCC2, IBA57, IDH3A, IGSF3, INO80B, INTS12, IPPK, ITGAV, ITGB5, JUN, KCTD10, KDSR, KIAA1143, KIF15,
KIF18B, KRT17, KRT6A, KRTAP21-1, KRTAP5-9, LARP1, LCE1E, LCMT1, LENG1, LEO1, LIAS, LIG3, LIPT1, LIPT2, LLPH, LPAR2, LUC7L2, LYZL4, MALSU1, MCAT, MDH2, MDM2, MECR, MED23, MED24,
MED25, METTL15, MGRN1, MIMS1, MINDY2, MOGS, MPC2, MRM2, MRM3, MRPL1, MRPL23, MRPL24, MRPL30, MRPL37, MRPL44, MRPL46, MRPL47, MRPL48, MRPL51, MRPL58, MRPS18C, MRPS28, MRPS30, MSRB1, MTCH2,
MTERF4, MTFMT, MTG1, MTIF2, MTRF1L, MTRFR, MTRNR2L1, MTX2, MZF1, NAGLU, NAMPT, NARS2, NBPF15, NDUFA10, NDUFA3, NDUFA5, NDUFA9, NDUFAF1, NDUFAF4, NDUFAF6, NDUFAF7, NDUFB2, NDUFB3, NDUFB5, NDUFB7,
NDUFB9, NDUFC1, NDUFC2, NDUFS1, NDUFS3, NDUFS7, NDUFS8, NDUFV1, NDUFV2, NFATC2IP, NFU1, NGRN, NKX2-5, NMNAT1, NOA1, NPIPA5, NPIPB5, NPIPB6, NSUN4, NUBPL, NUFIP1, NUP37, NXT1, OGDH, OR2A1,
OR3A3, OR4N2, OR6C6, OSBP, OXSM, PA2G4, PARL, PDE12, PDHB, PDSS1, PDSS2, PEA15, PEX1, PEX10, PEX19, PEX26, PEX6, PFDN4, PGLS, PGM3, PGPEP1, PIGS, PIK3CA, PITRM1, PMM2,
PNISR, POC1A, POLG, POLQ, POLR1G, PPCDC, PPME1, PPP2R2A, PRCC, PRKAA1, PRKAA2, PRPF39, PRUNE1, PSAT1, PSD4, PSME2, PSPC1, PTCD1, PTPN1, PYURF, RAD1, RAD50, RBM15, RBM27, RBM4,
RBX1, REXO2, RFFL, RFK, RMND5A, RNASEH2A, RNF115, RNF31, RPIA, RPL22L1, RPUSD3, RPUSD4, RSPH10B2, RTN3, SCAF4, SCNM1, SCO1, SCO2, SDHAF1, SLC20A1, SLC25A1, SLC25A19, SLC2A1, SLC30A9, SLC35A1,
SLC4A7, SLC52A2, SLC5A3, SMARCA5, SMG8, SNRPB2, SP2, SPICE1, SPRING1, SREBF1, SRM, SSB, STAMBP, STK11, STN1, SUCLG1, SUCO, SYT15, TAF13, TAF1A, TAF4, TBP, TENT4B, TFB1M, TIMM17A,
TIMMDC1, TIPRL, TMEM127, TMEM167A, TOMM70, TPK1, TRIM28, TRIM33, TRIM49C, TRIP6, TRIT1, TRMT10C, TRMT61A, TRNAU1AP, TTC14, TTC7A, TUBA3D, TUBD1, TVP23C, TWF1, TXN2, UBE2C, UBE2G2, UBE2S, UBIAD1,
UMPS, UPF3A, UQCC2, UQCR10, USE1, UVRAG, UXS1, VPS36, VPS37C, VPS45, VPS72, VWA1, WARS2, WBP4, WDR83, WRN, XPOT, YAF2, YBEY, YME1L1, YTHDF2, ZBTB7A, ZC3H13, ZDHHC16, ZEB1,
ZFP36L1, ZFR, ZNF133, ZNF283, ZNF506, ZNF699
